Organism: Homo sapiens
Source: MSigDB 2026.2.Hs, Human Phenotype Ontology

Members (6):
- ALX4 (ALX homeobox 4)
- PIGO (phosphatidylinositol glycan anchor biosynthesis class O)
- ATP6V1B2 (ATPase H+ transporting V1 subunit B2)
- DHRS3 (dehydrogenase/reductase 3)
- TCF12 (transcription factor 12)
- TBC1D24 (TBC1 domain family member 24)

Gene set: HP_ANTERIOR_PLAGIOCEPHALY
Anterior plagiocephaly. Asymmetry of the anterior part of the skull. [https://orcid.org/0000-0002-2972-5481]
Exact source: HP:0011326
